Organism: Rattus norvegicus
Source: Gene Ontology annotations
Aspect: biological process
Evidence codes: IDA direct assay; IEA electronic annotation; IMP mutant phenotype; ISO sequence orthology; ISS sequence or structural similarity

Genes annotated directly (18):
- C5 (complement C5): involved in, IDA PMID:7987212; IDA PMID:8755663
- Cttn (cortactin): involved in, IMP PMID:19373774
- Cxcl12 (C-X-C motif chemokine ligand 12): acts upstream of or within, ISO | involved in, IEA
- Cxcr3 (C-X-C motif chemokine receptor 3): involved in, ISS; ISO
- Cxcr4 (C-X-C motif chemokine receptor 4): involved in, IMP PMID:30221695
- F2rl1 (F2R like trypsin receptor 1): involved in, ISS; IEA; ISO
- Fn1 (fibronectin 1): involved in, IDA PMID:11456126
- Nrp1 (neuropilin 1): involved in, IEA
- P2ry12 (purinergic receptor P2Y12): involved in, IMP (part of cellular response to purine-containing compound; occurs in microglial cell; part of cerebral cortex radial glia-guided migration) PMID:18183622
- Pdgfb (platelet derived growth factor subunit B): involved in, ISS; ISO
- Pdgfrb (platelet derived growth factor receptor beta): involved in, ISS; ISO
- Ppm1f (protein phosphatase, Mg2+/Mn2+ dependent, 1F): involved in, ISS; IEA; ISO
- Rarres2 (retinoic acid receptor responder 2): involved in, IEA; ISO
- Sucnr1 (succinate receptor 1): acts upstream of or within, ISO
- Tgfb1 (transforming growth factor, beta 1): involved in, ISS; IEA; ISO
- Thbs1 (thrombospondin 1): involved in, IEA; ISO
- Tpbg (trophoblast glycoprotein): acts upstream of or within, ISO
- Wasl (WASP like actin nucleation promoting factor): involved in, IMP PMID:19373774

Genes annotated directly: involved in, ISO (7):
Aif1, Ccl19, Ccl21, Pdgfra, Stx3, Stx4, Trem2

Further genes annotated to more specific terms (139):
Adam10, Adam17, Ager, Akirin1, Akt2, Ano6, App, Artn, Bmpr2, C1qbp, C3ar1, C5ar1, Calr, Camk1d, Casr, Ccl1, Ccl2, Ccl27, Ccl3, Ccl4, Ccl5, Ccl7, Ccr1, Ccr1l1, Ccr2,
Ccr4, Ccr6, Ccr7, Cd74, Cdh13, Cmklr1, Creb3, Csf1, Csf1r, Cx3cl1, Cx3cr1, Cxcl10, Cxcl13, Cxcl14, Cxcl17, Cxcl9, Cxcr2, Dapk2, Defb25, Defb43, Dnm1l, Dscam, Dysf, Edn1, Edn2,
Edn3, Ednra, F3, F7, Fgf10, Fgf16, Fgf18, Fgf2, Fgfr1, Fpr2, Gas6, Gja1, Gpsm3, Hmgb1, Hspb1, Il12a, Il16, Il1b, Il23a, Il34, Il4, Itga2, Kdr, Lbp, Lgals5,
Lgmn, Lpar1, Mapk1, Mapk3, Mcu, Mdk, Megf8, Met, Mir223, Mospd2, Mstn, Myo1f, Nckap1l, Nedd9, Ntf3, Ntrk3, Oxsr1, P2rx4, Pdgfd, Perp, Pgf, Pla2g7, Ppbp, Prkca, Prkd1,
Prkd2, Ptk2, Ptk2b, Ptn, Ptprj, Rac1, Rac2, Ripor2, S100a14, S1pr1, Scg2, Sell, Sema5a, Serpine1, Shh, Slamf1, Slit2, Smad3, Smoc2, Spi1, Stk39, Swap70, Thbs4, Tiam1, Tirap,
Tmem102, Tmsb4x, Tnfsf14, Tnfsf18, Trem1, Trpv4, Vegfa, Vegfb, Vegfc, Vegfd, Wnk1, Wnt5a, Xcl1, Zfp580

GO term: positive regulation of chemotaxis
Any process that activates or increases the frequency, rate or extent of the directed movement of a motile cell or organism in response to a specific chemical concentration gradient.
Identifier: GO:0050921
Synonyms: up regulation of chemotaxis; up-regulation of chemotaxis; upregulation of chemotaxis
Parent terms: is a positive regulation of response to external stimulus; is a positive regulation of locomotion; is a regulation of chemotaxis
Regulates: positively regulates chemotaxis
Child terms with annotated genes: positive regulation of leukocyte chemotaxis (106); positive regulation of axon extension involved in axon guidance (7); positive regulation of negative chemotaxis (1); positive regulation of positive chemotaxis (29); positive regulation of smooth muscle cell chemotaxis (6); positive regulation of Schwann cell chemotaxis (1); positive regulation of cell chemotaxis to fibroblast growth factor (3); positive regulation of fibroblast chemotaxis (1); positive regulation of astrocyte chemotaxis (1); positive regulation of endothelial cell chemotaxis (16)
